Organism: Mus musculus
Source: Enrichr library MGI Mammalian Phenotype Level 4 2024
Set type: genes associated with a phenotype
Resource: http://www.informatics.jax.org/

Genes (9):
Adcyap1 Aire Aqp5 CCL21 Idnk Nfkbiz Nrtn Id3 Sod1

Gene set: Decreased Tear Production MP:0020220
